XL-418
Homo sapiens, Probes & Drugs

Targets (4):
- AKT1 (AKT serine/threonine kinase 1): biochemical pActivity 9.0; cellular pActivity 6.71
- AKT2 (AKT serine/threonine kinase 2): inhibitor; drug target
- AKT3 (AKT serine/threonine kinase 3): inhibitor; drug target
- RPS6KB1 (ribosomal protein S6 kinase B1): biochemical pActivity 8.7; cellular pActivity 7.39
